Gene set: Megalencephalic Leukoencephalopathy
Species: Homo sapiens
Database: Harmonizome dataset DisGeNET Gene-Disease Associations
Link: https://www.disgenet.org/browser/0/1/0/C1858854
Set type: disease
Association: gene-disease associations curated from genetic association studies
Measurement: genetic association by data aggregation from genome-wide association and other genetic association studies

Genes (24):
- MYL11 (myosin light chain 11)
- TMCO1 (transmembrane and coiled-coil domains 1)
- MYL2 (myosin light chain 2)
- NES (nestin)
- LGALS14 (galectin 14)
- GFAP (glial fibrillary acidic protein)
- HSPA4 (heat shock protein family A (Hsp70) member 4)
- CLCN2 (chloride voltage-gated channel 2)
- LRRC8A (leucine rich repeat containing 8 VRAC subunit A)
- CD69 (CD69 molecule)
- NFE2L2 (NFE2 like bZIP transcription factor 2)
- NUP93 (nucleoporin 93)
- MYL9 (myosin light chain 9)
- HEPACAM (hepatic and glial cell adhesion molecule)
- IFNG (interferon gamma)
- LCN2 (lipocalin 2)
- ODC1 (ornithine decarboxylase 1)
- DUSP4 (dual specificity phosphatase 4)
- MLC1 (modulator of VRAC current 1)
- RAB6A (RAB6A, member RAS oncogene family)
- MYL7 (myosin light chain 7)
- IL10 (interleukin 10)
- TNF (tumor necrosis factor)
- IL1B (interleukin 1 beta)
